Organism: Mus musculus
Source: Gene Ontology annotations
Aspect: cellular component
Evidence codes: IBA biological aspect of ancestor; IEA electronic annotation; ISO sequence orthology; ISS sequence or structural similarity

Genes annotated directly (7):
- Rad21: part of, IEA; ISO
- Sgo1 (shugoshin 1): part of, IBA
- Sgo2a (shugoshin 2A): part of, ISO; IBA
- Sgo2b (shugoshin 2B): part of, IBA
- Smc1a (structural maintenance of chromosomes 1A): part of, IEA; ISO
- Smc3 (structural maintenance of chromosomes 3): part of, IBA; IEA; ISO
- Stag2: part of, ISO

Shown not to apply (1):
- Ddx11 (DEAD/H box helicase 11): colocalizes with, ISS

GO term: mitotic cohesin complex
A cohesin complex that mediates sister chromatid cohesion during mitosis; has a subunit composition distinct from that of the meiotic cohesin complex.
Identifier: GO:0030892
Parent terms: is a cohesin complex
